Transcription factor: TEAD4 (TEA domain transcription factor 4)
Species: Homo sapiens
Database: ChEA3, GTEx co-expression library
Content: the 300 genes whose expression follows the factor's most closely across GTEx samples

Co-expressed genes (300):
RPUSD4 STAC3 KLHL41 RAD23A JSRP1 CHRNB1 TRIM72 RAPSN ADSL SMTNL2 CACNG6 RYR1 MYOZ1 PGM1 UTP11 TRDN ANKRD23 LBX1 LINC01372 FHL3 MACROD1 POLR3E TMOD4 POPDC3 MYPN
KCNJ11 TNNI2 DUSP13B TNNC2 ENO3 YBX3 PRECSIT TRIM54 PYGM USO1 MAPK12 MAFA SIX4 TNNT3 KLHL40 KCNA7 PROB1 CKM PPP1R27 PGPEP1L CACNG1 SYPL2 BEST3 CACNA1S JPH1
EIF3J SCN4A OBSCN TTN USP13 MYO18B HJV LMOD3 CUL4A CASQ1 DUSP29 ASB5 KLHL30 MYL11 MYBPC2 CAV3 TNNT1 ASB12 MYL1 PACSIN3 MRPL14 CHRND TAF12-DT NRAP CYB5R1
COQ8A SLN FEM1A KPNA1 TCEA3 TMEM38A OPTN PHKG1 ART1 MYBPC1 AIMP2 AMPD1 IP6K3 LINGO4 DCAF6 CUTC LINC01996 TMEM11 RNF123 ASB16 LRRC47 MYF6 ANKRD39 MYF5 PDLIM3
EYA4 CNBP RASA4B NEB YIPF7 CAVIN4 TNNI1 PABPC4 CAND2 NT5C1A RPL3L ASB2 KPNA3 SH3BGR MYOD1 CMYA5 TMEM233 SPTB ECPAS FLII LRRC2 MYOT ALPK3 RRP15 ASB8
PCBD2 IDI2 MYO18A CHRNA10 TXLNB TATDN1 NAA50 PRKCQ SLC16A10 KPNA4 CLTCL1 PCNT LINC01563 PRKAG3 TPM3 ASB10 CDNF MTLN DNASE1L1 KEAP1 PTGES3L APOBEC2 BIN1 KCMF1 DPH2
SLC36A2 SIX1 PFKM LRRC30 SMTNL1 CUL5 FYTTD1 EGLN1 CTDNEP1 MYLK2 IFRD2 UCP3 ADSS1 RWDD2B CAPN3 MYOG C10orf71 CCDC43 C19orf47 PHKA1 CAP2 FXR1 PITX3 UBE2D4 GNPAT
PHTF2 KBTBD12 RAB12 STK25 PRKAR2A BTBD1 P2RX6 SLC29A2 CACNB1 PSMD3 BOD1 EIF2B3 E2F6 RASA4 TBCE PSMC1 ITIH6 UBR3 ABCF1 MRLN XIRP2 CLIC5 UBAC1 PSMA7 CNKSR1
TRIM52-AS1 SGCA PDCD2L CLIP1 ACTA1 SNORA31B ADRM1 ATP2A1 EMC6 ABLIM2 PSMD7 TRPT1 PSMD11 RBM24 TMEM52 MNAT1 POPDC1-AS1 VPS4A ACVR2B-AS1 DDIT4L PLAA VGLL2 GCFC2 KLHL34 USP38
TACC2 ADCY9 ENDOG EGF TMEM38B BRF2 TBX1 PRSS56 SRPK3 DDX19A GYS1 STYXL2 KARS1 WHAMM CHCHD3 CIROZ PYGO1 ATP1B4 RAI1-AS1 DDX54 ABCF2 RTN2 PREP UNC45B CLCN1
SAMM50 EIF3C BCL2L13 RP9 CFAP61 MSS51 ATG4A ATP2A1-AS1 LRRC38 NEU3 MRPS18B HYAL4 NFE2L1 TRIM63 UBE2G1 CA3 RNFT1-DT MRPS18A LINC02541 GAMT PPP3CC SLC8A3 CHRNA1 RRS1 NPLOC4
PRKAB2 RORC C4orf54 SCHIP1 FTCDNL1 IPO7 MYADML2 HAT1 UBE3A STBD1 TBX15 PRKRA HOXC10 PDE4DIP CHRNG STRN3 CORO6 PDE4D HIF1AN PLCD4 OGFOD1 PPDPFL TADA2B TMEM161A PSMB5
